Organism: Arabidopsis thaliana
Source: Gene Ontology annotations
Aspect: molecular function
Evidence codes: IBA biological aspect of ancestor; IEA electronic annotation

Genes annotated directly (1):
- PHYLLO (2-oxoglutarate decarboxylase/hydro-lyase/magnesium ion-binding protein): enables, IEA; IBA

GO term: 2-succinyl-5-enolpyruvyl-6-hydroxy-3-cyclohexene-1-carboxylic-acid synthase activity
Catalysis of the reaction: 2-oxoglutarate + H+ + isochorismate = 5-enolpyruvoyl-6-hydroxy-2-succinyl-cyclohex-3-ene-1-carboxylate + CO2.
Identifier: GO:0070204
Parent terms: is a transketolase or transaldolase activity
